normal flap-structured DNA binding
Schizosaccharomyces pombe, PomBase single-locus phenotype annotations

A molecular function phenotype in which occurrence of flap-structured DNA binding by a gene product is normal (i.e. indistinguishable from wild type). The relevant gene product may be encoded by the mutated gene, or by a different gene.

Identifier: FYPO:0006653
Parent terms: is a normal DNA binding

Genes whose perturbation gives this phenotype (1):
- pfh1 (DNA repair and recombination protein): pfh1-L430P (amino_acid_mutation, Not assayed or wild type, gel electrophoresis) PMID:30053106; pfh1-delta21 (partial_amino_acid_deletion, Not assayed or wild type, gel electrophoresis) PMID:30053106; pfh1-L430A (amino_acid_mutation, Not assayed or wild type, gel electrophoresis) PMID:30053106; 1 more
